gastrulation with mouth forming second
Homo sapiens, miEAA, miRPathDB GO Biological process mature

microRNAs (9):
hsa-miR-101-3p, hsa-miR-200a-3p, hsa-miR-206, hsa-miR-34a-3p, hsa-miR-200c-3p, hsa-miR-199a-5p, hsa-miR-199a-3p, hsa-miR-483-3p, hsa-miR-186-5p
